Norepinephrine Release Regulation
Homo sapiens, Enrichr library Elsevier Pathway Collection

Set type: genes taking part in a curated pathway
Resource: http://www.transgene.ru/disease-pathways/

Genes (36):
SLC6A2 DBH NSF CREB1 MAP2K1 HCRTR1 MAPK3 ITPR1 TH TACR1 SNAP25 BRAF CACNG2 SYT1 SLC18A2 PLCB1 ADRB2 CACNB4 CPLX1 SNAPIN RAP1A CACNA1A STX1A GNAQ DDC
NAPA VAMP2 MAPK1 CACNA2D2 GNAI1 UNC13B SLC29A4 ADRA2A GNAS MAP2K2 RAB3A
